Organism: Bos taurus
Source: Gene Ontology annotations
Aspect: biological process
Evidence codes: IEA electronic annotation

Genes annotated directly: involved in, IEA (5):
NCAPG, NCAPG2, RAD18, SMC2, SMC4

Further genes annotated to more specific terms (6):
- KAT2B (lysine acetyltransferase 2B)
- SIRT2 (sirtuin 2)
- AURKB (aurora kinase B)
- KAT5 (lysine acetyltransferase 5)
- SKA3 (spindle and kinetochore associated complex subunit 3)
- SKA1 (spindle and kinetochore associated complex subunit 1)

GO term: positive regulation of chromosome segregation
Any process that activates or increases the frequency, rate or extent of chromosome segregation, the process in which genetic material, in the form of chromosomes, is organized and then physically separated and apportioned to two or more sets.
Identifier: GO:0051984
Synonyms: up regulation of chromosome segregation; up-regulation of chromosome segregation; upregulation of chromosome segregation
Parent terms: is a regulation of chromosome segregation; is a positive regulation of cell cycle process
Regulates: positively regulates chromosome segregation
Child terms with annotated genes: positive regulation of attachment of spindle microtubules to kinetochore (4); positive regulation of mitotic sister chromatid segregation (4)
